# PMC11049334__F2

Organism: Homo sapiens
Source: Harmonizome dataset PFOCR Pathway Figure Associations 2024
Set type: pathway
Association: protein-pathway associations extracted from figures in published literature
Measurement: association by literature curation

Polyphenol-target network and associated signaling pathway and biological function (Pathway Figure Optical Character Recognition, )

Genes (7):
MAPK1, MMP9, NFKB1, NFKBIA, NOS2, PTGS2, TNF

Study: PMC11049334
Link: https://pfocr.wikipathways.org/figures/PMC11049334__F2.html
